PMC8522100-12967 2021 3108 MOESM1 ESM.docx-0-ABL1 ABL1
Homo sapiens, Enrichr library Rummagene kinases

Study: PMC8522100
Set type: gene sets mined from supplementary tables of open-access papers
Resource: https://rummagene.com/

Genes (29):
ARID1A, AXIN2, BRAF, CCND1, CDK8, CREBBP, DDR2, EPHA3, ERRFI1, FANCG, FGFR3, FUBP1, HGF, IL7R, KDR, KMT2A, MAX, MUTYH, NOTCH1, PALB2, PIK3CB, PRKAR1A, RAF1, RNF43, SERPINB3,
SERPINB4, SOX9, TGFBR2, VEGFA
